Increased Circulating LDL Cholesterol Level (MP:0000182)
Mus musculus, Enrichr library KOMP2 Mouse Phenotypes 2022

Set type: genes associated with a phenotype
Resource: https://www.mousephenotype.org/

Genes (34):
- Kif13b (kinesin family member 13B)
- Stk32a (serine/threonine kinase 32A)
- Tecr (trans-2,3-enoyl-CoA reductase)
- Prkcz (protein kinase C, zeta)
- Tm9sf4 (transmembrane 9 superfamily member 4)
- Csnk1g3 (casein kinase 1, gamma 3)
- Fgd4 (FYVE, RhoGEF and PH domain containing 4)
- Usp11 (ubiquitin specific peptidase 11)
- Nr0b1 (nuclear receptor subfamily 0, group B, member 1)
- Phf8 (PHD finger protein 8)
- Ehd1 (EH-domain containing 1)
- Ccdc77 (coiled-coil domain containing 77)
- Appl2 (adaptor protein, phosphotyrosine interaction, PH domain and leucine zipper containing 2)
- Apoe (apolipoprotein E)
- Usp33 (ubiquitin specific peptidase 33)
- Ago1 (argonaute RISC catalytic subunit 1)
- Reg3g (regenerating islet-derived 3 gamma)
- Pdzk1 (PDZ domain containing 1)
- Oxtr (oxytocin receptor)
- Mbtd1 (mbt domain containing 1)
- Dars2 (aspartyl-tRNA synthetase 2 (mitochondrial))
- Nfkb1 (nuclear factor of kappa light polypeptide gene enhancer in B cells 1, p105)
- Ap2a2 (adaptor-related protein complex 2, alpha 2 subunit)
- Ttll4 (tubulin tyrosine ligase-like family, member 4)
- Hdac3 (histone deacetylase 3)
- Duoxa2 (dual oxidase maturation factor 2)
- Snx8 (sorting nexin 8)
- Cav3 (caveolin 3)
- Cdca8 (cell division cycle associated 8)
- Prdx6 (peroxiredoxin 6)
- Tchp (trichoplein, keratin filament binding)
- Ehmt1 (euchromatic histone methyltransferase 1)
- Flvcr2 (feline leukemia virus subgroup C cellular receptor 2)
- Smyd2 (SET and MYND domain containing 2)
